microRNA set: cholesterol transport (GO:0030301)
Species: Mus musculus
Database: miEAA, GO Annotations indirect mature

microRNAs (33):
mmu-let-7b-5p, mmu-miR-122-5p, mmu-miR-124-3p, mmu-miR-125b-5p, mmu-miR-136-5p, mmu-miR-142a-5p, mmu-miR-144-3p, mmu-miR-17-5p, mmu-miR-1941-5p, mmu-miR-1971, mmu-miR-1981-5p, mmu-miR-19b-3p, mmu-miR-201-5p, mmu-miR-223-3p, mmu-miR-24-3p, mmu-miR-26a-5p, mmu-miR-29a-3p, mmu-miR-301b-3p, mmu-miR-3090-3p, mmu-miR-324-3p, mmu-miR-329-3p, mmu-miR-33-3p, mmu-miR-33-5p, mmu-miR-340-5p, mmu-miR-345-3p,
mmu-miR-362-3p, mmu-miR-362-5p, mmu-miR-425-5p, mmu-miR-466f-3p, mmu-miR-466i-3p, mmu-miR-467f, mmu-miR-758-3p, mmu-miR-9-5p
